Organism: Homo sapiens
Source: Harmonizome dataset GO Biological Process Annotations 2023
Set type: biological process
Association: gene-biological process associations from curated gene annotations
Measurement: association by literature curation

Genes (7):
- PPARG (peroxisome proliferator activated receptor gamma)
- CTBP2 (C-terminal binding protein 2)
- FFAR4 (free fatty acid receptor 4)
- PER2 (period circadian regulator 2)
- ADIG (adipogenin)
- SIRT1 (sirtuin 1)
- CTBP1 (C-terminal binding protein 1)

Set: white fat cell differentiation
The process in which a relatively unspecialized cell acquires specialized features of a white adipocyte, an animal connective tissue cell involved in energy storage. White adipocytes have cytoplasmic lipids arranged in a unique vacuole. (Gene Ontology, GO_0050872)
Link: http://amigo.geneontology.org/amigo/term/GO_0050872
